HNF4A (Homo sapiens): relations recorded in curated interaction databases (part 1 of 3)

HNF4A interacts with A1BG (BIND) [PMID 14988562]; A1CF (BIND) [PMID 14988562]; AAMDC (BIND) [PMID 14988562]; AAMP (BIND) [PMID 14988562]; AAR2 (BIND) [PMID 14988562]; AASS (BIND) [PMID 14988562]; AATF (BIND) [PMID 14988562]; ABCA6 (BIND) [PMID 14988562]; ABCB10 (BIND) [PMID 14988562]; ABCB11 (BIND) [PMID 14988562]; ABCB8 (BIND) [PMID 14988562]; ABCB9 (BIND) [PMID 14988562]; ABCC2 (BIND) [PMID 14988562]; ABCC3 (BIND) [PMID 14988562]; ABCC5 (BIND) [PMID 14988562]; ABCC6 (BIND) [PMID 14988562]; ABCE1 (BIND) [PMID 14988562]; ABCF3 (BIND) [PMID 14988562]; ABCG1 (BIND) [PMID 14988562]; ABCG8 (BIND) [PMID 14988562]; ABHD10 (BIND) [PMID 14988562]; ABHD17B (BIND) [PMID 14988562]; ABHD6 (BIND) [PMID 14988562]; ABLIM1 (BIND) [PMID 14988562]; ABT1 (BIND) [PMID 14988562].
HNF4A interacts with ACAA2 (BIND) [PMID 14988562]; ACAD8 (BIND) [PMID 14988562]; ACADSB (BIND) [PMID 14988562]; ACADVL (BIND) [PMID 14988562]; ACBD6 (BIND) [PMID 14988562]; ACCS (BIND) [PMID 14988562]; ACD (BIND) [PMID 14988562]; ACIN1 (BIND) [PMID 14988562]; ACLY (BIND) [PMID 14988562]; ACO2 (BIND) [PMID 14988562]; ACOT13 (BIND) [PMID 14988562]; ACOX1 (BIND) [PMID 14988562]; ACOX3 (BIND) [PMID 14988562]; ACP2 (BIND) [PMID 14988562]; ACP6 (BIND) [PMID 14988562]; ACSS3 (BIND) [PMID 14988562]; ACTA2 (BIND) [PMID 14988562]; ACTN1 (BIND) [PMID 14988562]; ACTR1A (BIND) [PMID 14988562]; ACTR3 (BIND) [PMID 14988562]; ACTR5 (BIND) [PMID 14988562]; ACTR6 (IntAct/BioGRID) [PMID 35140242]; ACVR1 (BIND) [PMID 14988562]; ACY1 (BIND) [PMID 14988562]; ACY3 (BIND) [PMID 14988562].
HNF4A interacts with ADAT1 (BIND) [PMID 14988562]; ADCY10 (BIND) [PMID 14988562]; ADCY7 (BIND) [PMID 14988562]; ADD2 (BIND) [PMID 14988562]; ADGRB2 (BIND) [PMID 14988562]; ADH1B (BIND) [PMID 14988562]; ADH6 (BIND) [PMID 14988562]; ADIPOR1 (BIND) [PMID 14988562]; ADNP (IntAct/BioGRID) [PMID 35140242]; ADO (BIND) [PMID 14988562]; ADPRH (BIND) [PMID 14988562]; ADPRHL1 (BIND) [PMID 14988562]; ADRB2 (BIND) [PMID 14988562]; ADSS2 (BIND) [PMID 14988562]; AFG2B (BIND) [PMID 14988562]; AFTPH (BIND) [PMID 14988562]; AGA (BIND) [PMID 14988562]; AGPAT1 (BIND) [PMID 14988562]; AGT (BIND) [PMID 14988562]; AGTPBP1 (BIND) [PMID 14988562]; AGXT2 (BIND) [PMID 14988562]; AHSA1 (BIND) [PMID 14988562]; AHSG (BIND) [PMID 14988562]; AIMP1 (BIND) [PMID 14988562]; AIP (BIND) [PMID 14988562].
HNF4A interacts with AIRIM (BIND) [PMID 14988562]; AJUBA (BIND) [PMID 14988562]; AK2 (BIND) [PMID 14988562]; AKAP13 (BIND) [PMID 14988562]; AKAP8L (BIND) [PMID 14988562]; AKIRIN2 (BIND) [PMID 14988562]; AKR1B1 (BIND) [PMID 14988562]; AKR1C2 (BIND) [PMID 14988562]; AKR1C3 (BIND) [PMID 14988562]; AKR1C4 (BIND) [PMID 14988562]; AKT1 (BIND) [PMID 15767262]; ALCAM (BIND) [PMID 14988562]; ALDH1A1 (BIND) [PMID 14988562]; ALDH1L1 (BIND) [PMID 14988562]; ALDH2 (BIND) [PMID 14988562]; ALDH3A1 (BIND) [PMID 14988562]; ALDH3B1 (BIND) [PMID 14988562]; ALDH5A1 (BIND) [PMID 14988562]; ALDH8A1 (BIND) [PMID 14988562]; ALDOC (BIND) [PMID 14988562]; ALG2 (BIND) [PMID 14988562]; ALG3 (BIND) [PMID 14988562]; ALG8 (BIND) [PMID 14988562]; ALKBH1 (BIND) [PMID 14988562]; ALKBH6 (BIND) [PMID 14988562].
HNF4A interacts with ALKBH7 (BIND) [PMID 14988562]; ALS2 (BIND) [PMID 14988562]; AMACR (BIND) [PMID 14988562]; AMBP (BIND) [PMID 14988562]; AMOT (BIND) [PMID 14988562]; AMT (BIND) [PMID 14988562]; ANAPC10 (BIND) [PMID 14988562]; ANAPC15 (BIND) [PMID 14988562]; ANG (BIND) [PMID 14988562]; ANKHD1 (BIND) [PMID 14988562]; ANKRA2 (BIND) [PMID 14988562]; ANKRD13C (BIND) [PMID 14988562]; ANKRD49 (BIND) [PMID 14988562]; ANKZF1 (BIND) [PMID 14988562]; ANP32B (IntAct/BioGRID) [PMID 21988832]; ANPEP (BIND) [PMID 14988562]; ANXA5 (BIND) [PMID 14988562]; ANXA6 (BIND) [PMID 14988562]; ANXA9 (BIND) [PMID 14988562]; AP1M1 (BIND) [PMID 14988562]; AP2A1 (BIND) [PMID 14988562]; AP2B1 (BIND) [PMID 14988562]; AP2M1 (BIND) [PMID 14988562]; AP2S1 (BIND) [PMID 14988562]; AP3B1 (BIND) [PMID 14988562].
HNF4A interacts with AP3M1 (BIND) [PMID 14988562]; AP4B1 (BIND) [PMID 14988562]; APBB1IP (BIND) [PMID 14988562]; APBB3 (BIND) [PMID 14988562]; APC (HPRD) [PMID 17289029]; APCS (BIND) [PMID 14988562]; APEH (BIND) [PMID 14988562]; APH1A (BIND) [PMID 14988562]; APIP (BIND) [PMID 14988562]; APOA1 (BIND) [PMID 14988562]; APOA2 (BIND) [PMID 14988562]; APOA5 (BIND) [PMID 14988562]; APOB (BIND) [PMID 14988562]; APOC2 (BIND) [PMID 14988562]; APOC3 (BIND) [PMID 14988562]; APOH (BIND) [PMID 14988562]; APOM (BIND) [PMID 14988562]; AQP3 (BIND) [PMID 14988562]; AQP6 (BIND) [PMID 14988562]; AQP9 (BIND) [PMID 14988562]; AR (BioGRID) [PMID 12944908]; AREL1 (BIND) [PMID 14988562]; ARFGAP1 (BIND) [PMID 14988562]; ARFGEF1 (BIND) [PMID 14988562]; ARFIP2 (BIND) [PMID 14988562].
HNF4A interacts with ARG2 (BIND) [PMID 14988562]; ARHGAP11A (BIND) [PMID 14988562]; ARHGEF39 (BIND) [PMID 14988562]; ARID1A (IntAct/BioGRID) [PMID 35140242]; ARID1B (IntAct/BioGRID) [PMID 35140242]; ARID2 (IntAct/BioGRID) [PMID 35140242]; ARID3A (IntAct/BioGRID) [PMID 35140242]; ARID3B (IntAct/BioGRID) [PMID 35140242]; ARID4B (IntAct/BioGRID) [PMID 35140242]; ARL1 (BIND) [PMID 14988562]; ARL17A (BIND) [PMID 14988562]; ARL17B (BIND) [PMID 14988562]; ARL4C (BIND) [PMID 14988562]; ARL5A (BIND) [PMID 14988562]; ARL6 (BIND) [PMID 14988562]; ARL6IP4 (BIND) [PMID 14988562]; ARMC1 (BIND) [PMID 14988562]; ARMC6 (BIND) [PMID 14988562]; ARMC8 (BIND) [PMID 14988562]; ARMT1 (BIND) [PMID 14988562]; ARNT (BioGRID) [PMID 12097158]; ARPC5 (BIND) [PMID 14988562]; AS3MT (BIND) [PMID 14988562]; ASB3 (BIND) [PMID 14988562]; ASB7 (BIND) [PMID 14988562].
HNF4A interacts with ASF1B (BIND) [PMID 14988562]; ASGR1 (BIND) [PMID 14988562]; ASGR2 (BIND) [PMID 14988562]; ASH2L (IntAct/BioGRID) [PMID 35140242]; ASXL2 (IntAct/BioGRID) [PMID 35140242]; ATAD5 (BIND) [PMID 14988562]; ATAT1 (BIND) [PMID 14988562]; ATF2 (BIND) [PMID 14988562]; ATF4 (BIND) [PMID 14988562]; ATF6 (BIND) [PMID 14988562]; ATF6B (BIND) [PMID 14988562]; ATF7 (BIND) [PMID 14988562]; ATF7IP (IntAct/BioGRID) [PMID 35140242]; ATG3 (BIND) [PMID 14988562]; ATG4C (BIND) [PMID 14988562]; ATG4D (BIND) [PMID 14988562]; ATG9A (BIND) [PMID 14988562]; ATM (BIND) [PMID 14988562]; ATP10A (BIND) [PMID 14988562]; ATP5F1B (BIND) [PMID 14988562]; ATP5F1C (BIND) [PMID 14988562]; ATP5MC3 (BIND) [PMID 14988562]; ATP5MF (BIND) [PMID 14988562]; ATP5MK (BIND) [PMID 14988562]; ATP5PB (BIND) [PMID 14988562].
HNF4A interacts with ATP6V0C (BIND) [PMID 14988562]; ATP6V0D1 (BIND) [PMID 14988562]; ATP6V1D (BIND) [PMID 14988562]; ATP6V1E1 (BIND) [PMID 14988562]; ATP6V1F (BIND) [PMID 14988562]; ATP6V1G1 (BIND) [PMID 14988562]; ATP6V1H (BIND) [PMID 14988562]; ATP7B (BIND) [PMID 14988562]; ATRX (IntAct/BioGRID) [PMID 35140242]; ATXN1 (IntAct/BioGRID) [PMID 35140242]; ATXN2 (BIND) [PMID 14988562]; ATXN7 (IntAct/BioGRID) [PMID 35140242]; AUP1 (BIND) [PMID 14988562]; AVPI1 (BIND) [PMID 14988562]; AXIN1 (HPRD) [PMID 17289029]; AZI2 (BIND) [PMID 14988562]; B3GAT1 (BIND) [PMID 14988562]; B4GAT1 (BIND) [PMID 14988562]; B9D2 (BIND) [PMID 14988562]; BABAM1 (BIND) [PMID 14988562]; BACE1 (BIND) [PMID 14988562]; BAD (BIND) [PMID 14988562]; BAG4 (BIND) [PMID 14988562]; BAG6 (BIND) [PMID 14988562]; BAMBI (BIND) [PMID 14988562].
HNF4A interacts with BAP1 (IntAct/BioGRID) [PMID 35140242]; BARD1 (BIND) [PMID 14988562]; BAZ1A (BIND) [PMID 14988562]; BAZ1B (BIND) [PMID 14988562]; BCAR1 (BIND) [PMID 14988562]; BCAT2 (BIND) [PMID 14988562]; BCCIP (BIND) [PMID 14988562]; BCKDHA (BIND) [PMID 14988562]; BCL2L1 (BIND) [PMID 14988562]; BCL6 (BIND) [PMID 14988562]; BCL7A (IntAct/BioGRID) [PMID 35140242]; BCL7C (IntAct/BioGRID) [PMID 35140242]; BCLAF1 (BIND) [PMID 14988562]; BCO2 (BIND) [PMID 14988562]; BCOR (IntAct/BioGRID) [PMID 35140242]; BCS1L (BIND) [PMID 14988562]; BET1 (BIND) [PMID 14988562]; BHMT (BIND) [PMID 14988562]; BICRA (IntAct/BioGRID) [PMID 35140242]; BIRC6 (BIND) [PMID 14988562]; BLM (IntAct/BioGRID) [PMID 35140242]; BLOC1S1 (BIND) [PMID 14988562]; BLOC1S6 (BIND) [PMID 14988562]; BLZF1 (BIND) [PMID 14988562]; BMAL1 (IntAct) [PMID 30530698].
HNF4A interacts with BMI1 (BIND/BioGRID) [PMID 14988562, 25391650]; BMP2K (BIND) [PMID 14988562]; BMP5 (BIND) [PMID 14988562]; BNC1 (BIND) [PMID 14988562]; BNIP1 (BIND) [PMID 14988562]; BOLA1 (BIND) [PMID 14988562]; BORCS6 (BIND) [PMID 14988562]; BPGM (BIND) [PMID 14988562]; BPHL (BIND) [PMID 14988562]; BPIFB2 (BIND) [PMID 14988562]; BPTF (IntAct/BioGRID) [PMID 35140242]; BRAP (BIND) [PMID 14988562]; BRCA1 (BIND) [PMID 14988562]; BRD2 (IntAct/BioGRID) [PMID 35140242]; BRD4 (BIND) [PMID 14988562]; BRD7 (IntAct/BioGRID) [PMID 35140242]; BRD8 (BIND/IntAct/BioGRID) [PMID 14988562, 35140242]; BRF2 (BIND) [PMID 14988562]; BRIP1 (BIND) [PMID 14988562]; BRIX1 (BIND) [PMID 14988562]; BRMS1L (BIND/IntAct/BioGRID) [PMID 14988562, 35140242]; BSDC1 (BIND) [PMID 14988562]; BST1 (BIND) [PMID 14988562]; BTD (BIND) [PMID 14988562]; BTF3 (BIND) [PMID 14988562].
HNF4A interacts with BTG1 (BIND) [PMID 14988562]; BTN2A1 (BIND) [PMID 14988562]; BTRC (BIND) [PMID 14988562]; BUB1B (BIND) [PMID 14988562]; BUB3 (BIND) [PMID 14988562]; BUD23 (BIND) [PMID 14988562]; BUD31 (BIND) [PMID 14988562]; BYSL (BIND) [PMID 14988562]; C11orf52 (BIND) [PMID 14988562]; C11orf54 (BIND) [PMID 14988562]; C11orf58 (BIND) [PMID 14988562]; C11orf68 (BIND) [PMID 14988562]; C11orf71 (BIND) [PMID 14988562]; C14orf119 (BIND) [PMID 14988562]; C18orf21 (BIND) [PMID 14988562]; C19orf44 (BIND) [PMID 14988562]; C1D (BIND) [PMID 14988562]; C1S (BIND) [PMID 14988562]; C2 (BIND) [PMID 14988562]; C22orf23 (BIND) [PMID 14988562]; C2orf42 (BIND) [PMID 14988562]; C2orf49 (BIND) [PMID 14988562]; C3 (BIND) [PMID 14988562]; C4A (BIND) [PMID 14988562]; C4B (BIND) [PMID 14988562].
HNF4A interacts with C4BPA (BIND) [PMID 14988562]; C4B_2 (BIND) [PMID 14988562]; C4orf19 (BIND) [PMID 14988562]; C5orf22 (BIND) [PMID 14988562]; C8B (BIND) [PMID 14988562]; C8G (BIND) [PMID 14988562]; CABIN1 (IntAct/BioGRID) [PMID 35140242]; CACNA2D2 (BIND) [PMID 14988562]; CACYBP (BIND) [PMID 14988562]; CAMK2D (BIND) [PMID 14988562]; CAP1 (BIND) [PMID 14988562]; CAPZA2 (BIND) [PMID 14988562]; CARD19 (BIND) [PMID 14988562]; CASP2 (BIND) [PMID 14988562]; CASP6 (BIND) [PMID 14988562]; CASS4 (BIND) [PMID 14988562]; CATSPER1 (BIND) [PMID 14988562]; CAV1 (BIND) [PMID 14988562]; CBLL1 (BIND) [PMID 14988562]; CBR4 (BIND) [PMID 14988562]; CBS (BIND) [PMID 14988562]; CBX3 (BIND) [PMID 14988562]; CBX5 (BIND) [PMID 14988562]; CCDC115 (BIND) [PMID 14988562]; CCDC170 (BIND) [PMID 14988562].
HNF4A interacts with CCDC25 (BIND) [PMID 14988562]; CCDC34 (BIND) [PMID 14988562]; CCDC47 (BIND) [PMID 14988562]; CCDC59 (BIND) [PMID 14988562]; CCDC82 (BIND) [PMID 14988562]; CCDC90B (BIND) [PMID 14988562]; CCDC93 (BIND) [PMID 14988562]; CCL14 (BIND) [PMID 14988562]; CCL15 (BIND) [PMID 14988562]; CCL16 (BIND) [PMID 14988562]; CCNE1 (BIND) [PMID 14988562]; CCNG1 (BIND) [PMID 14988562]; CCNG2 (BIND) [PMID 14988562]; CCNH (BIND) [PMID 14988562]; CCNL1 (BIND) [PMID 14988562]; CCNT1 (BIND) [PMID 14988562]; CCP110 (BIND) [PMID 14988562]; CCT6A (BIND) [PMID 14988562]; CCT6B (BIND) [PMID 14988562]; CCT7 (BIND) [PMID 14988562]; CCT8 (BIND) [PMID 14988562]; CD1D (BIND) [PMID 14988562]; CD46 (BIND) [PMID 14988562]; CD55 (BIND) [PMID 14988562]; CD68 (BIND) [PMID 14988562].
HNF4A interacts with CDA (BIND) [PMID 14988562]; CDC123 (BIND) [PMID 14988562]; CDC14A (BIND) [PMID 14988562]; CDC23 (BIND) [PMID 14988562]; CDC25A (BIND) [PMID 14988562]; CDC37L1 (BIND) [PMID 14988562]; CDC42BPB (BIND) [PMID 14988562]; CDC42EP2 (BIND) [PMID 14988562]; CDC42EP3 (BIND) [PMID 14988562]; CDC45 (BIND) [PMID 14988562]; CDC5L (BIND) [PMID 14988562]; CDC6 (BIND) [PMID 14988562]; CDCA5 (BIND) [PMID 14988562]; CDCA7L (BIND) [PMID 14988562]; CDCA8 (BIND) [PMID 14988562]; CDH1 (HPRD) [PMID 17289029]; CDHR1 (BIND) [PMID 14988562]; CDIPT (BIND) [PMID 14988562]; CDK12 (BIND) [PMID 14988562]; CDK2 (BIND) [PMID 14988562]; CDK2AP2 (BIND) [PMID 14988562]; CDK5 (BIND) [PMID 14988562]; CDK5R2 (BIND) [PMID 15767262]; CDK5RAP3 (BIND) [PMID 14988562]; CDK8 (BIND) [PMID 14988562].
HNF4A interacts with CDKAL1 (BIND) [PMID 14988562]; CDKL3 (BIND) [PMID 14988562]; CDKN1A (BIND) [PMID 14988562]; CDKN1B (BIND) [PMID 14988562]; CDKN2AIPNL (BIND) [PMID 14988562]; CDSN (BIND) [PMID 14988562]; CEACAM1 (BIND) [PMID 14988562]; CEBPA (BIND) [PMID 14988562]; CEBPB (BIND) [PMID 14988562]; CENPO (BIND) [PMID 14988562]; CENPU (BIND) [PMID 14988562]; CEP19 (BIND) [PMID 14988562]; CEP290 (BIND) [PMID 14988562]; CEP57 (BIND) [PMID 14988562]; CEP83 (BIND) [PMID 14988562]; CEP85 (BIND) [PMID 14988562]; CEP95 (BIND) [PMID 14988562]; CES2 (BIND) [PMID 14988562]; CETN2 (BIND) [PMID 14988562]; CETN3 (BIND) [PMID 14988562]; CFAP20 (BIND) [PMID 14988562]; CFAP298 (BIND) [PMID 14988562]; CFAP68 (BIND) [PMID 14988562]; CFB (BIND) [PMID 14988562]; CFHR2 (BIND) [PMID 14988562].
HNF4A interacts with CFL1 (BIND) [PMID 14988562]; CFL2 (BIND) [PMID 14988562]; CHCHD2 (BIND) [PMID 14988562]; CHCHD3 (BIND) [PMID 14988562]; CHCHD5 (BIND) [PMID 14988562]; CHD1L (BIND) [PMID 14988562]; CHD3 (IntAct/BioGRID) [PMID 35140242]; CHD7 (IntAct/BioGRID) [PMID 35140242]; CHEK2 (BIND) [PMID 14988562]; CHERP (BIND) [PMID 14988562]; CHI3L1 (BIND) [PMID 14988562]; CHIC2 (BIND) [PMID 14988562]; CHM (BIND) [PMID 14988562]; CHMP1B (BIND) [PMID 14988562]; CHMP4A (BIND) [PMID 14988562]; CHP1 (BIND) [PMID 14988562]; CHRNB2 (BIND) [PMID 14988562]; CHST9 (BIND) [PMID 14988562]; CIAO1 (BIND) [PMID 14988562]; CIAO2A (BIND) [PMID 14988562]; CIAPIN1 (BIND) [PMID 14988562]; CIC (IntAct/BioGRID) [PMID 35140242]; CIR1 (BIND) [PMID 14988562]; CISD1 (BIND) [PMID 14988562]; CISH (BIND) [PMID 14988562].
HNF4A interacts with CITED2 (BIND/IntAct) [PMID 14988562, 17932483]; CKS2 (BIND) [PMID 14988562]; CLCN3 (BIND) [PMID 14988562]; CLCN6 (BIND) [PMID 14988562]; CLCNKA (BIND) [PMID 14988562]; CLDN2 (BIND) [PMID 14988562]; CLDN3 (BIND) [PMID 14988562]; CLDND1 (BIND) [PMID 14988562]; CLPB (BIND) [PMID 14988562]; CLPTM1 (BIND) [PMID 14988562]; CLPX (BIND) [PMID 14988562]; CLTA (BIND) [PMID 14988562]; CLTCL1 (BIND) [PMID 14988562]; CLXN (BIND) [PMID 14988562]; CLYBL (BIND) [PMID 14988562]; CMC2 (BIND) [PMID 14988562]; CMSS1 (BIND) [PMID 14988562]; CNBP (BIND) [PMID 14988562]; CNFN (BIND) [PMID 14988562]; CNOT11 (BIND) [PMID 14988562]; CNOT2 (BIND) [PMID 14988562]; CNOT3 (BIND) [PMID 14988562]; CNOT4 (BIND) [PMID 14988562]; CNOT9 (BIND) [PMID 14988562]; COA1 (BIND) [PMID 14988562].
HNF4A interacts with COA4 (BIND) [PMID 14988562]; COA7 (BIND) [PMID 14988562]; COASY (BIND) [PMID 14988562]; COMMD4 (BIND) [PMID 14988562]; COMMD5 (BIND) [PMID 14988562]; COMMD9 (BIND) [PMID 14988562]; COPB1 (BIND) [PMID 14988562]; COPB2 (BIND) [PMID 14988562]; COPS5 (BIND/BioGRID/HPRD) [PMID 15604093]; COPS7A (BIND) [PMID 14988562]; COPS7B (BIND) [PMID 14988562]; COPS8 (BIND) [PMID 14988562]; COPZ1 (BIND) [PMID 14988562]; COQ10B (BIND) [PMID 14988562]; COQ3 (BIND) [PMID 14988562]; COQ4 (BIND) [PMID 14988562]; COQ5 (BIND) [PMID 14988562]; COQ6 (BIND) [PMID 14988562]; COQ8A (BIND) [PMID 14988562]; CORO1B (BIND) [PMID 14988562]; COX11 (BIND) [PMID 14988562]; COX14 (BIND) [PMID 14988562]; COX7A2 (BIND) [PMID 14988562]; COX7A2L (BIND) [PMID 14988562]; COX7C (BIND) [PMID 14988562].
HNF4A interacts with COX8A (BIND) [PMID 14988562]; CPA2 (BIND) [PMID 14988562]; CPB2 (BIND) [PMID 14988562]; CPED1 (BIND) [PMID 14988562]; CPT1B (BIND) [PMID 14988562]; CPT2 (BIND) [PMID 14988562]; CRADD (BIND) [PMID 14988562]; CREB5 (BIND) [PMID 14988562]; CREBBP (BioGRID) [PMID 9434765, 9792714, 10085149, 10882110, 18552123]; CREBL2 (BIND) [PMID 14988562]; CRIPT (BIND) [PMID 14988562]; CRKL (BIND) [PMID 14988562]; CROT (BIND) [PMID 14988562]; CRP (BIND) [PMID 14988562]; CRY1 (BIND/IntAct) [PMID 14988562, 30530698]; CRYZ (BIND) [PMID 14988562]; CRYZL1 (BIND) [PMID 14988562]; CS (BIND) [PMID 14988562]; CSDE1 (BIND) [PMID 14988562]; CSK (BIND) [PMID 14988562]; CSNK2A1 (BIND) [PMID 14988562]; CSTF1 (BIND) [PMID 14988562]; CSTF2T (BIND) [PMID 14988562]; CSTF3 (BIND) [PMID 14988562]; CTAG1A (BIND) [PMID 14988562].
HNF4A interacts with CTAG1B (BIND) [PMID 14988562]; CTDNEP1 (BIND) [PMID 14988562]; CTDSPL2 (BIND) [PMID 14988562]; CTNNA1 (BIND) [PMID 14988562]; CTNNB1 (IntAct/BioGRID/HPRD) [PMID 12944908, 17289029, 25241761]; CTNNBL1 (BIND) [PMID 14988562]; CTSA (BIND) [PMID 14988562]; CTSZ (BIND) [PMID 14988562]; CUL2 (BIND) [PMID 14988562]; CUTA (BIND) [PMID 14988562]; CUTC (BIND) [PMID 14988562]; CUX1 (IntAct/BioGRID) [PMID 35140242]; CWC15 (BIND) [PMID 14988562]; CWC25 (BIND) [PMID 14988562]; CWC27 (BIND) [PMID 14988562]; CWF19L1 (BIND) [PMID 14988562]; CXCL3 (BIND) [PMID 14988562]; CXXC1 (BIND/IntAct/BioGRID) [PMID 14988562, 35140242]; CYB561D2 (BIND) [PMID 14988562]; CYB5A (BIND) [PMID 14988562]; CYB5B (BIND) [PMID 14988562]; CYB5R4 (BIND) [PMID 14988562]; CYLD (BIND) [PMID 14988562]; CYP1A2 (BIND) [PMID 14988562]; CYP1B1 (BIND) [PMID 14988562].
HNF4A interacts with CYP21A2 (BIND) [PMID 14988562]; CYP2B6 (BIND) [PMID 14988562]; CYP2C8 (BIND) [PMID 14988562]; CYP2D6 (BIND) [PMID 14988562]; CYP2E1 (BIND) [PMID 14988562]; CYP2J2 (BIND) [PMID 14988562]; CYP2R1 (BIND) [PMID 14988562]; CYP3A43 (BIND) [PMID 14988562]; CYP3A5 (BIND) [PMID 14988562]; CYP4F11 (BIND) [PMID 14988562]; CYP4F2 (BIND) [PMID 14988562]; CYP4F3 (BIND) [PMID 14988562]; CYP51A1 (BIND) [PMID 14988562]; CYP8B1 (BIND) [PMID 14988562]; CYTH2 (BIND) [PMID 14988562]; CZIB (BIND) [PMID 14988562]; DACH1 (IntAct/BioGRID) [PMID 35140242]; DACH2 (BIND) [PMID 14988562]; DAD1 (BIND) [PMID 14988562]; DAG1 (BIND) [PMID 14988562]; DBI (BIND) [PMID 14988562]; DBP (BIND) [PMID 14988562]; DBT (BIND) [PMID 14988562]; DCAF11 (BIND) [PMID 14988562]; DCAF13 (BIND) [PMID 14988562].
HNF4A interacts with DCAF8 (BIND) [PMID 14988562]; DCK (BIND) [PMID 14988562]; DCLRE1B (BIND) [PMID 14988562]; DCLRE1C (BIND) [PMID 14988562]; DCTN4 (BIND) [PMID 14988562]; DCTN5 (BIND) [PMID 14988562]; DDI2 (BIND) [PMID 14988562]; DDIT4 (BIND) [PMID 14988562]; DDOST (BIND) [PMID 14988562]; DDX10 (BIND) [PMID 14988562]; DDX18 (BIND) [PMID 14988562]; DDX21 (BIND) [PMID 14988562]; DDX23 (BIND) [PMID 14988562]; DDX25 (BIND) [PMID 14988562]; DDX27 (BIND) [PMID 14988562]; DDX28 (BIND) [PMID 14988562]; DDX39B (BIND) [PMID 14988562]; DDX3X (BioGRID) [PMID 28128295]; DDX41 (BIND) [PMID 14988562]; DDX47 (BIND) [PMID 14988562]; DDX49 (BIND) [PMID 14988562]; DDX54 (BIND) [PMID 14988562]; DDX56 (BIND) [PMID 14988562]; DEDD (BIND) [PMID 14988562]; DEDD2 (BIND) [PMID 14988562].
HNF4A interacts with DELE1 (BIND) [PMID 14988562]; DENND1A (BIND) [PMID 14988562]; DEPDC5 (BIND) [PMID 14988562]; DEPP1 (BIND) [PMID 14988562]; DERL1 (BIND) [PMID 14988562]; DGKD (BIND) [PMID 14988562]; DGUOK (BIND) [PMID 14988562]; DHDDS (BIND) [PMID 14988562]; DHRS4 (BIND) [PMID 14988562]; DHRS7B (BIND) [PMID 14988562]; DHX35 (BIND) [PMID 14988562]; DHX38 (BIND) [PMID 14988562]; DHX8 (BIND) [PMID 14988562]; DIABLO (BIND) [PMID 14988562]; DIRAS3 (BIND) [PMID 14988562]; DIS3 (BIND) [PMID 14988562]; DLG4 (BIND) [PMID 14988562]; DLST (BIND) [PMID 14988562]; DMAC2L (BIND) [PMID 14988562]; DMAP1 (BIND/IntAct/BioGRID) [PMID 14988562, 35140242]; DMC1 (BIND) [PMID 14988562]; DMD (IntAct/BioGRID) [PMID 25910212]; DMP1 (BIND) [PMID 14988562]; DNAAF11 (BIND) [PMID 14988562]; DNAJA2 (BIND) [PMID 14988562].
HNF4A interacts with DNAJA3 (BIND) [PMID 14988562]; DNAJB11 (BIND) [PMID 14988562]; DNAJB12 (BIND) [PMID 14988562]; DNAJB4 (BIND) [PMID 14988562]; DNAJB9 (BIND) [PMID 14988562]; DNAJC14 (BIND) [PMID 14988562]; DNAJC17 (BIND) [PMID 14988562]; DNAJC28 (BIND) [PMID 14988562]; DNAJC30 (BIND) [PMID 14988562]; DNAL1 (BIND) [PMID 14988562]; DNPH1 (BIND) [PMID 14988562]; DNTTIP1 (IntAct/BioGRID) [PMID 35140242]; DPAGT1 (BIND) [PMID 14988562]; DPF1 (IntAct/BioGRID) [PMID 35140242]; DPF2 (IntAct/BioGRID) [PMID 35140242]; DPF3 (BIND) [PMID 14988562]; DPH2 (BIND) [PMID 14988562]; DPH5 (BIND) [PMID 14988562]; DPH6 (BIND) [PMID 14988562]; DPM1 (BIND) [PMID 14988562]; DPM2 (BIND) [PMID 14988562]; DPY30 (BIND) [PMID 14988562]; DSN1 (BIND) [PMID 14988562]; DTL (BIND) [PMID 14988562]; DTWD1 (BIND) [PMID 14988562].
HNF4A interacts with DTX3L (BIND) [PMID 14988562]; DUSP11 (BIND) [PMID 14988562]; DUSP19 (BIND) [PMID 14988562]; DUSP23 (BIND) [PMID 14988562]; DUSP3 (BIND) [PMID 14988562]; DUSP6 (BIND) [PMID 14988562]; DYNC1LI1 (BIND) [PMID 14988562]; DYNC2I2 (BIND) [PMID 14988562]; DYNC2LI1 (BIND) [PMID 14988562]; DYNLL1 (IntAct/BioGRID) [PMID 35140242]; DYNLL2 (IntAct/BioGRID) [PMID 35140242]; DYRK1B (BIND) [PMID 14988562]; DZANK1 (BIND) [PMID 14988562]; E2F4 (BIND) [PMID 14988562]; E2F5 (BIND) [PMID 14988562]; E2F6 (IntAct/BioGRID) [PMID 35140242]; EAF1 (BIND) [PMID 14988562]; ECD (BIND) [PMID 14988562]; ECI2 (BIND) [PMID 14988562]; EDEM3 (BIND) [PMID 14988562]; EED (BIND/BioGRID) [PMID 14988562, 25391650]; EEF1AKMT4 (BIND) [PMID 14988562]; EEF1B2 (BIND) [PMID 14988562]; EFTUD2 (BIND) [PMID 14988562]; EGLN2 (BIND) [PMID 14988562].
HNF4A interacts with EHD3 (BIND) [PMID 14988562]; EHHADH (BIND) [PMID 14988562]; EHMT1 (BIND/IntAct/BioGRID) [PMID 14988562, 35140242]; EHMT2 (IntAct/BioGRID) [PMID 35140242]; EID1 (BIND) [PMID 14988562]; EIF1AD (BIND) [PMID 14988562]; EIF1AX (BIND) [PMID 14988562]; EIF1AY (IntAct/BioGRID) [PMID 25910212]; EIF1B (BIND) [PMID 14988562]; EIF2B1 (BIND) [PMID 14988562]; EIF2B4 (BIND) [PMID 14988562]; EIF2S1 (BIND) [PMID 14988562]; EIF2S2 (BIND) [PMID 14988562]; EIF2S3 (BIND) [PMID 14988562]; EIF3E (BIND) [PMID 14988562]; EIF3I (BIND) [PMID 14988562]; EIF3K (BIND) [PMID 14988562]; EIF4E (BIND) [PMID 14988562]; EIF4EBP2 (BIND) [PMID 14988562]; EIF4ENIF1 (BIND) [PMID 14988562]; EIF4G1 (BIND) [PMID 14988562]; EIF5 (BIND) [PMID 14988562]; ELF2 (IntAct/BioGRID) [PMID 35140242]; ELF3 (BIND) [PMID 14988562]; ELL (BIND) [PMID 14988562].
HNF4A interacts with ELL3 (BIND) [PMID 14988562]; ELMOD3 (BIND) [PMID 14988562]; ELP2 (BIND) [PMID 14988562]; ELP3 (BIND) [PMID 14988562]; ELP4 (BIND) [PMID 14988562]; ELP5 (BIND) [PMID 14988562]; EMC2 (BIND) [PMID 14988562]; EMC7 (BIND) [PMID 14988562]; EMC9 (BIND) [PMID 14988562]; EMG1 (BIND) [PMID 14988562]; EMSY (IntAct/BioGRID) [PMID 35140242]; ENC1 (BIND) [PMID 14988562]; ENTPD7 (BIND) [PMID 14988562]; EP300 (IntAct/BioGRID) [PMID 35140242]; EP400 (IntAct/BioGRID) [PMID 35140242]; EPB41L4B (BIND) [PMID 14988562]; EPC1 (IntAct/BioGRID) [PMID 35140242]; EPC2 (IntAct/BioGRID) [PMID 35140242]; EPHA1 (BIND) [PMID 14988562]; EPHA2 (BIND) [PMID 14988562]; EPM2AIP1 (BIND) [PMID 14988562]; ERBB3 (BIND) [PMID 14988562]; ERBIN (BIND) [PMID 14988562]; ERCC4 (IntAct/BioGRID) [PMID 35140242]; ERCC5 (BIND) [PMID 14988562].
HNF4A interacts with ERCC6 (BIND) [PMID 14988562]; ERCC8 (BIND) [PMID 14988562]; ERG28 (BIND) [PMID 14988562]; ERGIC2 (BIND) [PMID 14988562]; ERI2 (BIND) [PMID 14988562]; ERLIN1 (BIND) [PMID 14988562]; ERO1A (BIND) [PMID 14988562]; ERP29 (BIND) [PMID 14988562]; ESR1 (HPRD) [PMID 9717844]; ESYT1 (BIND) [PMID 14988562]; ETNK2 (BIND) [PMID 14988562]; ETNPPL (BIND) [PMID 14988562]; EVC (BIND) [PMID 14988562]; EWSR1 (BIND) [PMID 14988562]; EXO1 (BIND) [PMID 14988562]; EXO5 (BIND) [PMID 14988562]; EXOC1 (BIND) [PMID 14988562]; EXOC4 (BIND) [PMID 14988562]; EXOC5 (BIND) [PMID 14988562]; EXOSC2 (BIND) [PMID 14988562]; EXOSC5 (BIND) [PMID 14988562]; EXT2 (IntAct/BioGRID) [PMID 17353931]; EZH2 (BioGRID) [PMID 25391650]; F10 (BIND) [PMID 14988562]; F12 (BIND) [PMID 14988562].
HNF4A interacts with F7 (BIND) [PMID 14988562]; F9 (BIND) [PMID 14988562]; FAHD2A (BIND) [PMID 14988562]; FAIM2 (BIND) [PMID 14988562]; FAM107B (BIND) [PMID 14988562]; FAM117A (BIND) [PMID 14988562]; FAM13A (BIND) [PMID 14988562]; FAM216A (BIND) [PMID 14988562]; FAM50B (BIND) [PMID 14988562]; FAM53C (BIND) [PMID 14988562]; FAM86C1P (BIND) [PMID 14988562]; FANCF (BIND) [PMID 14988562]; FARSB (BIND) [PMID 14988562]; FAS (BIND) [PMID 14988562]; FASTKD2 (BIND) [PMID 14988562]; FBXL15 (BIND) [PMID 14988562]; FBXL7 (BIND) [PMID 14988562]; FBXO24 (BIND) [PMID 14988562]; FBXO31 (BIND) [PMID 14988562]; FBXO4 (BIND) [PMID 14988562]; FBXO8 (BIND) [PMID 14988562]; FBXW2 (BIND) [PMID 14988562]; FCAMR (BIND) [PMID 14988562]; FCF1 (BIND) [PMID 14988562]; FDPS (BIND) [PMID 14988562].
HNF4A interacts with FDX1 (BIND) [PMID 14988562]; FDXR (BIND) [PMID 14988562]; FEM1B (BIND) [PMID 14988562]; FEM1C (BIND) [PMID 14988562]; FEN1 (BIND) [PMID 14988562]; FETUB (BIND) [PMID 14988562]; FEZF2 (BIND) [PMID 14988562]; FGF13 (BIND) [PMID 14988562]; FGF7 (BIND) [PMID 14988562]; FH (BIND) [PMID 14988562]; FHIP1B (BIND) [PMID 14988562]; FHIT (BIND) [PMID 14988562]; FIG4 (BIND) [PMID 14988562]; FKBP10 (BIND) [PMID 14988562]; FKBP14 (BIND) [PMID 14988562]; FKBP3 (BIND) [PMID 14988562]; FKBPL (BIND) [PMID 14988562]; FLNA (BIND) [PMID 14988562]; FLOT1 (BIND) [PMID 14988562]; FMR1 (BIND) [PMID 14988562]; FN3KRP (BIND) [PMID 14988562]; FNTA (BIND) [PMID 14988562]; FNTB (BIND) [PMID 14988562]; FOSL2 (BIND) [PMID 14988562]; FOXC1 (IntAct/BioGRID) [PMID 35140242].
HNF4A interacts with FOXJ3 (BIND) [PMID 14988562]; FOXK2 (IntAct/BioGRID) [PMID 35140242]; FOXO1 (BIND/BioGRID/HPRD) [PMID 12519792, 14988562, 19740748]; FOXO6 (IntAct) [PMID 23714368]; FOXP1 (IntAct/BioGRID) [PMID 35140242]; FOXRED1 (BIND) [PMID 14988562]; FRG1 (BIND) [PMID 14988562]; FRK (BIND) [PMID 14988562]; FSD1L (BIND) [PMID 14988562]; FSTL3 (BIND) [PMID 14988562]; FTL (BIND) [PMID 14988562]; FTSJ1 (BIND) [PMID 14988562]; FUBP1 (BIND) [PMID 14988562]; FURIN (BIND) [PMID 14988562]; FUZ (BIND) [PMID 14988562]; FXYD7 (BIND) [PMID 14988562]; FYCO1 (BIND) [PMID 14988562]; FZD1 (BIND) [PMID 14988562]; FZD3 (BIND) [PMID 14988562]; G0S2 (BIND) [PMID 14988562]; G3BP2 (BIND) [PMID 14988562]; G6PC1 (BIND) [PMID 14988562]; G6PD (BIND) [PMID 14988562]; GAB1 (BIND) [PMID 14988562]; GABPA (BIND) [PMID 14988562].
HNF4A interacts with GABPB1 (BIND) [PMID 14988562]; GABRE (BIND) [PMID 14988562]; GADD45G (BIND) [PMID 14988562]; GAPDH (BIND) [PMID 14988562]; GAR1 (BIND) [PMID 14988562]; GAS1 (BIND) [PMID 14988562]; GATAD1 (IntAct/BioGRID) [PMID 35140242]; GATB (BIND) [PMID 14988562]; GATD3 (BIND) [PMID 14988562]; GBE1 (BIND) [PMID 14988562]; GBF1 (BIND) [PMID 14988562]; GCHFR (BIND) [PMID 14988562]; GCKR (BIND) [PMID 14988562]; GDAP2 (BIND) [PMID 14988562]; GDF15 (BIND) [PMID 14988562]; GFER (BIND) [PMID 14988562]; GFM1 (BIND) [PMID 14988562]; GGCX (BIND) [PMID 14988562]; GHITM (BIND) [PMID 14988562]; GIN1 (BIND) [PMID 14988562]; GINS2 (BIND) [PMID 14988562]; GINS3 (BIND) [PMID 14988562]; GIPC2 (BIND) [PMID 14988562]; GJA4 (BIND) [PMID 14988562]; GJB1 (BIND) [PMID 14988562].
HNF4A interacts with GLA (BIND) [PMID 14988562]; GLIS2 (HPRD) [PMID 17289029]; GLMN (BIND) [PMID 14988562]; GLT8D1 (BIND) [PMID 14988562]; GLYAT (BIND) [PMID 14988562]; GMDS (BIND) [PMID 14988562]; GMPR2 (BIND) [PMID 14988562]; GNAI3 (BIND) [PMID 14988562]; GNB1L (BIND) [PMID 14988562]; GNG5 (BIND) [PMID 14988562]; GNL3 (BIND) [PMID 14988562]; GNMT (BIND) [PMID 14988562]; GNS (BIND) [PMID 14988562]; GOLGA2 (BIND) [PMID 14988562]; GOLGA4 (BIND) [PMID 14988562]; GOLIM4 (BIND) [PMID 14988562]; GOLT1B (BIND) [PMID 14988562]; GOPC (BIND) [PMID 14988562]; GOSR1 (BIND) [PMID 14988562]; GOSR2 (BIND) [PMID 14988562]; GOT1 (BIND) [PMID 14988562]; GPALPP1 (BIND) [PMID 14988562]; GPANK1 (BIND) [PMID 14988562]; GPATCH3 (BIND) [PMID 14988562]; GPC6 (BIND) [PMID 14988562].
HNF4A interacts with GPHN (BIND) [PMID 14988562]; GPKOW (BIND) [PMID 14988562]; GPR137 (BIND) [PMID 14988562]; GPR146 (BIND) [PMID 14988562]; GPR160 (BIND) [PMID 14988562]; GPR37 (BIND) [PMID 14988562]; GPR39 (BIND) [PMID 14988562]; GPR52 (BIND) [PMID 14988562]; GPS2 (IntAct/BioGRID) [PMID 17895379, 35140242]; GPT (BIND) [PMID 14988562]; GPX1 (BIND) [PMID 14988562]; GPX2 (BIND) [PMID 14988562]; GPX7 (BIND) [PMID 14988562]; GRHPR (BIND) [PMID 14988562]; GRIK3 (BIND) [PMID 14988562]; GRIN2D (BIND) [PMID 14988562]; GRK4 (BIND) [PMID 14988562]; GRWD1 (BIND) [PMID 14988562]; GSE1 (IntAct/BioGRID) [PMID 35140242]; GSK3B (BIND) [PMID 14988562]; GSPT1 (BIND) [PMID 14988562]; GSS (BIND) [PMID 14988562]; GSTA4 (BIND) [PMID 14988562]; GSTCD (BIND) [PMID 14988562]; GSTK1 (BIND) [PMID 14988562].